Pregnenolone Carbonitrile
Homo sapiens, Harmonizome dataset CTD Gene-Chemical Interactions

Link: http://ctdbase.org/detail.go?type=chem&acc=D011285
Set type: chemical
Association: gene-chemical associations by manual literature curation
Measurement: association by literature curation

Genes (20):
- ABCA1 (ATP binding cassette subfamily A member 1)
- ABCC2 (ATP binding cassette subfamily C member 2)
- ABCC3 (ATP binding cassette subfamily C member 3)
- BAK1 (BCL2 antagonist/killer 1)
- BAX (BCL2 associated X, apoptosis regulator)
- CASP3 (caspase 3)
- GSTA1 (glutathione S-transferase alpha 1)
- GSTM2 (glutathione S-transferase mu 2)
- MCL1 (MCL1 apoptosis regulator, BCL2 family member)
- NR1I2 (nuclear receptor subfamily 1 group I member 2)
- NR1I3 (nuclear receptor subfamily 1 group I member 3)
- NR3C1 (nuclear receptor subfamily 3 group C member 1)
- PAPSS2 (3'-phosphoadenosine 5'-phosphosulfate synthase 2)
- PPARGC1A (PPARG coactivator 1 alpha)
- RXRA (retinoid X receptor alpha)
- SCARB1 (scavenger receptor class B member 1)
- TSHB (thyroid stimulating hormone subunit beta)
- UGT1A1 (UDP glucuronosyltransferase family 1 member A1)
- UGT1A4 (UDP glucuronosyltransferase family 1 member A4)
- UGT1A6 (UDP glucuronosyltransferase family 1 member A6)
